FAM118A
Homo sapiens, miEAA, NPInter precursor

microRNAs (3):
hsa-mir-6838, hsa-mir-206, hsa-mir-107
